GO term: positive regulation of toll-like receptor 9 signaling pathway
Species: Bos taurus
Database: Gene Ontology annotations
Description: Any process that activates or increases the frequency, rate, or extent of toll-like receptor 9 signaling pathway.
Identifier: GO:0034165
Synonyms: positive regulation of TLR9 signaling pathway; positive regulation of toll-like receptor 9 signalling pathway
Parent terms: is a regulation of toll-like receptor 9 signaling pathway; is a positive regulation of pattern recognition receptor signaling pathway; is a positive regulation of intracellular signal transduction
Regulates: positively regulates toll-like receptor 9 signaling pathway
Aspect: biological process
Evidence codes: IDA direct assay; IEA electronic annotation; IMP mutant phenotype; ISS sequence or structural similarity

Genes annotated directly (5):
- ADCY7 (adenylate cyclase 7): involved in, ISS
- HMGB1 (high mobility group box 1): involved in, IMP PMID:20014975
- RSAD2 (radical S-adenosyl methionine domain containing 2): involved in, ISS; IEA
- SLC15A4 (solute carrier family 15 member 4): involved in, ISS; IEA
- TLR9 (toll like receptor 9): involved in, IDA PMID:25686612; IEA

Genes annotated directly: involved in, IEA (8):
PTPN22, LYN, TLR7, SYK, TASL, EGFR, RTN4, TLR8
